# Calcinosis cutis

Organism: Homo sapiens
Source: DisGeNET, all sources
Class: Disease or Syndrome

Score 0.1 to 0.3 (3):
GNAS AGXT LBR

Score below 0.1, mostly text-mined (4):
- CRP (C-reactive protein)
- IL1A (interleukin 1 alpha)
- IL1B (interleukin 1 beta)
- SS18L1 (SS18L1 subunit of BAF chromatin remodeling complex)

UMLS: C0006664
